mmu-miR-29b-3p (part 1 of 2)
Mus musculus, DIANA-TarBase v9

Targets supported by HITS-CLIP (3102):
Smg8, Mbd6, Pik3cb, Six5, Rab40c, Atf6, Slc39a9, Tmem185b, Sema4c, Kctd2, Ahi1, Six4, Emc8, Tnf, Tmem223, Myom2, Slc27a4, Cd40lg, Pramel12, Inpp4b, Elf1, Garre1, Gtf2h1, Tnrc6c, Nr1d1,
Sft2d1, Pfkfb3, Appl1, Plau, Fbxl14, Trp53inp1, Atg16l1, Cep76, Slc12a9, Kcmf1, Itgb3, Rcbtb2, Mtf2, Cfh, C1qtnf3, Sting1, Usf3, Foxo1, Tmem60, Setd1b, Fastk, Rgp1, Spata2, Aebp2, Bcl11b,
Ptpn14, Abhd17c, Heg1, Mastl, Trmt10a, Pnpla6, Enpp3, Fbxo33, Pdgfc, Atf7, Hycc1, Tecpr2, Tada1, Ampd3, Kcna3, Hsd11b1, Sgms2, Mthfd1l, Zc3h12d, Mettl15, Baiap2, Gtf3c2, Mlxipl, Pstk, Tgoln1,
Bcorl1, Slc40a1, Limd1, Tgif2, Epc2, P2rx4, Hpf1, Mug1, Gab2, Lmbrd1, Ino80d, Atxn1l, Alg11, Fgfr1op2, Aftph, Slc25a45, Cpap, Smad1, Phc3, Uggt1, Pglyrp2, Nynrin, Gpr3, Cflar, Nipal1,
Tbc1d7, Tiam2, Secisbp2l, Prorp, Ankrd13b, Hoxc13, Tiparp, Mef2d, Rnf121, Cstf3, Fah, Vcpip1, Ncbp3, Cav3, Tprn, Rnaseh2b, Zfp827, Cad, Eif2d, Xpo5, Prdm11, Hk2, Gpr137, Camkk2, Wrnip1,
Chm, Cnppd1, Coro7, Tysnd1, Nfs1, Exoc2, Ago3, Zfp563, Habp2, H6pd, Mllt3, Rapgef2, Ddx3y, Dnmbp, Laptm5, Ark2n, Hpn, Slc25a10, Fos, Arid2, Map2k6, Mbtps2, Dbr1, Slc41a2, Pdpr,
Fbxo32, Vps13d, Bcl2l11, Flcn, Tbl1xr1, Mepce, Cacul1, Runx2, Afg2a, Zxdc, Crebrf, Ankzf1, Cyp2c67, 4930503L19Rik, Sugp2, Sp4, Myoz2, Ccnd2, Chdh, Hlx, Il15ra, Pde4d, Rasal3, Dhx36, Xirp2,
P2ry1, Zfp703, Arhgap45, Lpin2, Prps1l3, Ahr, Cwc27, 4921524J17Rik, Morc2a, Ccnk, Arl5c, D630045J12Rik, Rin1, Nphp3, Washc3, Rps6ka5, Xpnpep3, Rnf217, Kctd21, Alyref2, Hdac4, Rnf167, Slc16a3, Ddc, Arrdc3,
Fbxo30, Bclaf3, Txnrd3, Ikbkg, Ccdc71l, Srl, Siah1b, Mycn, Wrn, Tspan14, Fbxo28, Rnf6, P2ry10, Rad54l2, Celf1, Ngly1, Serpinf2, Myo10, Atp6v0e, Dmpk, Gpr146, Hcfc2, Ranbp9, Fmnl1, Pmpcb,
Qser1, Ahdc1, Nifk, Inpp5d, Plxna3, Itm2a, Pno1, Tut7, Il21r, Socs7, Ap4e1, Ryr1, Rfng, Dop1a, Magt1, Sit1, Tada2b, Rgs10, Slc10a7, Kbtbd8, Dcaf11, Skil, Pcif1, Ap5b1, Akap19,
Cideb, Gm20604, Cmtm4, Fdx2, Ago1, Gstm7, Ankhd1, Zdhhc4, Akap8l, Rap2b, Snrpa1, Rpia, Slc35b4, Mybl1, Pcgf3, Vwa8, Mif4gd, Dcaf15, Elac1, Slc2a2, Copg2, Clk2, Smagp, Dgat1, Zzz3,
Ppm1k, Rpp38, Wdr59, Rnf34, Slc25a13, Zeb2, Osgin1, Afg3l2, Nod1, Entpd7, Kif7, Stim1, Toe1, Rtf1, Mymk, Mau2, Mpzl2, Zfhx3, Hephl1, Spice1, Tmem62, C2cd2, Pak4, 1600012H06Rik, Stk17b,
Hoxc8, Pcca, Tmem131, Cep350, Prep, Musk, Mxd4, Vps36, Ccr8, Nudcd2, Ska2, Lpar6, Bcas3, Nxpe3, Abcb1b, Zfyve27, Pdp2, Sesn2, Sptlc1, Zfp787, Cped1, Cmklr1, Rrp15, Helz, Crat,
Klf9, Rbm15, Trmt1, Csf1r, Acp5, Ccr7, Blm, Cldn1, Rora, Mafb, Cyp2a12, Cuedc1, Frmd8, Cenpl, Golgb1, Cnot6l, Rab23, Zfp40, Erbb2, Mad2l1, Epdr1, 1700123O20Rik, Rtl5, Itfg2, Txndc15,
Timd2, Bcor, Ehhadh, Zbtb10, Rmdn3, Sntb2, Phtf2, Ssx2ip, Kdm7a, Pcdh1, Ralgapa2, Zfp770, Borcs6, Mecp2, Ccnt1, Trim33, Apoa5, Chd1, Cgnl1, Slc35a1, Nr2c2, Kcnj2, Zc3h13, Serpina3k, Ggact,
Rif1, Adnp2, Pomt2, Rnf144b, Bmper, Zfp319, Adam17, St8sia4, Clic5, Proser1, Rnls, Magi3, Virma, Bcap29, Rprd1a, Vash1, Zfp729b, Senp1, Ugt3a1, Zfp518a, Fga, Dnaaf10, Sfmbt2, Gjb2, Abca5,
Pdhx, Slc43a2, Sirt6, Hinfp, Ptpn21, Pmaip1, Aldh8a1, Prps2, Ppih, Tle3, Sec16b, Birc3, Plcd1, Mtfmt, Epsti1, Alas2, Icos, Mccc2, Zcchc7, Usp25, Pgap2, Katnbl1, Mup20, Rnft1, Atg13,
Tbce, Piezo2, Nop53, Zfp36, Epb41l5, Hdhd3, Ing3, Chmp7, Ints7, Dock5, Tbc1d24, Pip4p2, Zfp568, Cenpe, Tcaim, Nup210, Tmem86a, Tbc1d10c, Arap2, F12, Espl1, Kmt2e, Cdkl3, Aco1, Sgms1,
Adora2a, Pkd1, Lcp1, Slc22a23, Dhx37, Tmem205, Vrk1, Stambp, Wipf1, Yy1, Spr, Wdr19, Gulo, Fbxl17, Ugt2b34, Socs1, Mat1a, Elk4, Cd101, Ccdc8, Dstyk, Rap2c, Gas2l1, Zfp26, Samsn1,
Tlcd1, Slc25a20, Lcmt1, Maml3, Thoc5, Ilkap, Eefsec, C1galt1, Prrg1, Zfta, Iffo1, Mbtd1, Dcaf13, Tasor, C9, Zfp81, N4bp2, Slc5a3, Zfand2a, Amdhd1, Zhx3, Tbk1, Vmn2r107, Zdhhc13, Tdo2,
Galc, Asf1b, Nlrx1, Pik3ap1, Tmbim1, Eomes, Ifng, Unc5b, Unc50, Hook1, Tceanc2, Vps37c, Klf4, Slco1b2, Usp12, Kif21b, Muc2, Ctdspl2, Jade1, Reck, Slc12a2, Prkcq, 1700030K09Rik, Stc2, Phf6,
Zgpat, Cdc25a, Abraxas2, Npas3, Shq1, Tox, Zzef1, Med13l, Nr1h3, Rnasel, Zfp367, Irak3, Golga1, Mrtfb, Luzp1, Caap1, Pakap, Mon2, Lmln, Zmat3, Usp16, Gdf15, Slc6a8, Vkorc1l1, Plag1,
Acer3, Maf, Med24, Ambp, Trip10, Abca6, Cmah, Otud1, Papss2, Sdr9c7, Decr2, Ier5, Ptger2, Strada, Taf7, Trip11, Gprc5c, Fbxw7, Naa40, Zfp609, Tbc1d10b, Helq, Il16, Ppil4, Pcnx1,
Pus10, Bcat2, Zfc3h1, Tbp, Fem1c, Rnf13, Tcp11l2, P2rx1, Lig3, Fam168a, Abcf3, Klhl5, 1700066M21Rik, Dgka, Tmem209, Ntaq1, Gimap6, Braf, Armcx5, Ddx54, Acss1, Gpbp1l1, Nudt2, Nedd1, Slc26a1,
Ptprcap, Trim63, Abhd17b, Spata2l, 9930012K11Rik, Metrnl, Gfod1, Zfhx4, Arf2, Purb, Itpr1, Mrpl1, Il13ra1, Jazf1, Cfap97, H1f3, Atr, Mief2, Acsm1, R3hcc1l, Cebpg, Tbc1d1, Sh3bp2, Crebbp, Dpm3,
Irf8, Prpf4b, Gpld1, Mphosph8, Arid1b, Bkgd, Unc93b1, Tor4a, Pcyt1a, Myod1, Cep83, Hyls1, Ces3a, Ep300, Phyhd1, Rps6kb1, Gen1, Fance, Lactb2, Slco5a1, Zbtb46, Ndst2, Letm1, Hic2, Ephx2,
Ccr5, Cbl, Edem3, Svil, Psme2b, Exosc7, Abcb8, Acvr2a, Sardh, Slmap, Zfp696, Wdr89, Btbd10, Cd163, Septin2, Jaml, Sh2d2a, Ptpn22, Sh3bp5, Arfgef2, Patl1, Mef2c, Akap1, Apool, Nab1,
Klhl21, Adam1a, Zc3hav1l, Tmem203, Nanp, Sult2a8, Dcaf17, Fem1a, Exd2, Dchs2, Sec14l2, Chst2, Tmem179b, Gk5, Gadd45g, Cdk9, Naa30, Anpep, Eaf1, Tmem168, Gzmc, Cacna1s, Nod2, Blk, Aldh4a1,
Snx25, Tigd2, Acsm3, Has2, Skic3, Pdik1l, Dusp11, Gm20425, Peli1, Sec24a, Vps52, Ell, Dnase1l1, Rptor, Rbms3, Tmf1, Ttll4, Wapl, Blzf1, Epha2, Nap1l3, Zdhhc12, Hpgd, Clec4g, Dcaf10,
Rest, Larp4, Itgb7, Ttc9c, Utp14b, Saal1, Pcmtd1, Dvl1, Rprd1b, Stat5b, Fhod1, Klhl2, Wdfy1, Kmt2a, Rbm26, Arid5b, Cyp11a1, Enpp4, Zcchc2, Fasl, Itih2, Kif22, Zfp113, Mob2, Unc45a,
Foxn2, Mrps14, Ltn1, Tmem204, Nbeal2, Bcl2l2, Med12, Leng8, Kcnn3, Eif2ak3, Mark2, B4galt6, Zfand6, Lgalsl, Pgpep1, Slc4a11, Tut4, Rnf44, Cd48, Cln6, Dyrk2, Jmy, Tbc1d22b, Cpn2, Csrnp2,
Zbtb42, Mical2, Ing4, Etnk2, Tada3, Castor1, Ttc17, Ugt2b36, Obsl1, Adora2b, Nme7, Ppp1r15b, Anapc7, Akr1c18, Sp2, Pfas, Dguok, Ift80, Suco, Neu3, Zswim1, Socs3, Afmid, Hspa2, Arhgap9,
Lrp4, Itih1, Morc3, Ints13, Pelp1, Tnpo1, Amer1, Bmal1, Trib1, Utp15, Egr3, Clmn, Fhip1a, Ncoa3, Cd2, Aggf1, 4833420G17Rik, Dagla, Rgs19, Piga, Gtf2f2, Ubash3a, Tmem87a, Slc27a5, Slk,
Tmem263, Mbnl3, Gldc, D5Ertd579e, Abcb7, Slc6a9, Per1, Zbtb5, St3gal4, Adamts16, Gsap, Akna, Mkrn2, Dapk2, P4ha2, Kmt5b, Gpr174, Cyp2a5, Gjb1, Gpr157, Mmp19, Arl4c, Otud7b, Zfp277, Trps1,
Neurl4, Cp, Marveld2, Jagn1, Rbm47, Rnf145, Gopc, Hapstr1, Tax1bp3, Polr3f, Agmo, Stk4, Mst1, Rnmt, Tshz1, Cdk13, Tia1, Cyp2c23, Dnmt3a, Hapln1, Mycl, Dnajc30, Gja5, Abca1, Capn11,
Pum3, Bach2, Zwilch, Lyst, Jchain, Lpxn, Enho, Itga4, Ces2a, Dpy19l3, Sigirr, Il6, St3gal3, Dock10, Ddx46, Ralgps2, Tstd3, Ehbp1l1, Glul, Zfp652, Stk35, Ncf1, Rcor1, Reln, Igdcc4,
Zfp12, Rcc1, Stk40, Socs6, Gpd1l, Mxd1, Sik3, Plekhm2, Bhlhe41, Npnt, Rab38, Tnni1, Tbx18, Ksr2, Bicd2, Hypk, Zbtb26, Zbtb41, Efna2, Tob1, Nup155, Rnf169, Pex6, Hivep2, Map3k12,
Lurap1l, Pced1b, Arid1a, Cxxc5, Spg7, Cops7b, Rnf138, Adamts12, Zfp831, Mtrr, Cd3e, Pign, Rad51, Zfp326, Arhgap11a, Dhx33, Exosc9, Dusp18, Thap11, Gramd1b, Slc35f5, Extl1, Met, Tent5a, Pex1,
Sgcg, Psmd9, Tsku, Chek1, Mtcl2, Ppt2, Plekhh1, N4bp1, Robo1, Gcc2, Nudt18, Hgfac, Uvrag, Mospd3, Cfap68, Ppp1r10, Brd10, Eipr1, E2f2, Cep250, BC005561, Sim2, Bhmt2, Pla2g12a, Cd226,
Ccdc117, Trappc10, Zc3h4, Znrf3, Zbtb39, Ccser1, Btaf1, Slc35e3, Acvr1, Kdm6a, Vkorc1, Resf1, Iigp1, Wnt9a, Mcm9, Usp24, Fryl, Tpcn2, Serpina3g, Zfyve21, Prdm10, Stab2, Crebl2, Mxd3, Mettl6,
Phf8, Cnih4, Gnpda2, Rc3h1, Gk, Kbtbd2, Utp18, Crybg2, Ccdc82, Pak1ip1, Mpdu1, Dcbld2, Tbl3, Cnp, Mafg, Prkaa1, Nectin1, Lrrcc1, Il2rg, Ghdc, Per3, Slc30a1, Rbsn, Mrps30, Dpys,
Gcn1, Terf2ip, Aff1, Slc12a6, Dock8, Rnf128, Itpkb, Kdsr, Exo1, Evi2, Serpinc1, Shprh, Tlr4, Sos2, Btbd6, Helb, Zbtb18, Thada, Phf20l1, Herc6, Pemt, Il3ra, Pex16, Oga, Plekhf2,
Abhd3, Ddx55, Casp6, Asb8, Pot1a, Pex3, Gabbr2, Fktn, Nme3, Babam2, Msi2, Zdhhc1, Zfp597, Tspyl2, Usp28, Rasgef1b, Fan1, Stra6l, Klhl8, Ddx47, Dis3, Zfp451, St8sia2, Ptpn6, Ints5,
Kpna4, Sgpp1, Cemip, Pigu, Filip1, Phactr2, Pms2, Birc2, Cenpc1, Atad2b, Pikfyve, Rab30, Emilin2, Arap1, Pde4b, Tob2, Bmf, Cxcr4, Dnhd1, Cbll1, Pipox, Mfhas1, Saysd1, Xkr8, Srcap,
Kcnn4, Tnfaip3, Abhd18, Jam2, Mtx3, Il1rl2, Glis2, Cblb, Cyb561a3, Ppp2r5e, Lrrc32, Coro6, Atn1, Prkx, Kif16b, Diaph2, Akap13, Glyat, Uqcc4, Ugt2b5, Mindy2, Pitx2, Xpo7, Zer1, Rnf123,
Pxmp4, Timcc, Depdc1a, Zdhhc6, Klf15, Ythdc1, Rfx5, Nr4a1, Stx11, Ccnt2, Mrpl13, Mb21d2, Tsc1, Mast4, Smim10l2a, Smim12, Msh5, Cish, Tm2d1, Lnx2, Abcg2, Aox3, Adamts7, Zfp462, Inava,
Cinp, Gmeb2, Usp39, Smco4, Kdm5a, Eral1, Bcl7a, Osmr, Ppl, Mlxip, Vps9d1, Pdcd11, Pde7a, Slc39a3, Gpt, Slc23a2, Fignl1, Tmco6, Gtf2h3, Ptprb, Serpinb9, Desi2, Tmem186, Klf2, Ank1,
Gch1, Ep400, Appl2, Hsd17b13, Cd4, Slc25a22, Fam135a, Knop1, Il12rb2, Tnnt1, Fzd5, Taf5, Dnajb9, Brdt, Itih3, Bltp3a, Ammecr1l, Nadk, Tnfrsf4, Ncoa2, Zfp707, Ccnj, Cnksr3, Rundc1, Crp,
Dennd5b, Acp2, Ppil3, Elf2, Iars2, Nsmaf, Tln2, Wdr11, Fpgt, Elovl2, Mtss2, Lif, Cog3, Maml2, Mettl13, Prrc1, Washc4, Atp13a1, Nrros, Tmem101, Ctla4, Tap2, Trim25, Lrig2, Nos3,
Cttnbp2nl, Arb2a, Klhl15, Galnt10, Emg1, Dennd4a, Cyth1, Crot, Utp23, Smad7, Parp14, Siral2, Ipp, Hs2st1, Dusp4, Nfrkb, Lsm11, Nlrc5, Bcl7b, Znrf1, Gm37240, Rbm27, Kremen2, Sh3bp5l, Ado,
Mgat2, Ldlrad3, Hars2, Syne2, Sik1, H2aj, Kctd3, Arhgap39, Gsdmd, Cspg4, Bora, Lancl3, Ugt2b35, Slc30a4, Ankrd52, Rbl2, Rp2, Hif3a, Septin10, Lratd2, Cyp3a11, Acp6, Pnp, Dnaaf5, Abtb1,
Ccdc126, Ccdc90b, Tjp3, Tfdp2, Baz2a, Fbf1, Msantd4, Shld2, Banp, Zhx2, Rasgrp4, Etfb, Fgd1, Itgb2, Ythdf2, Slc11a2, Otub2, Trim23, Hycc2, Zkscan7, Cbx4, Afap1l1, Ddx59, Zbtb20, Tmem127,
Tbc1d25, Vps13b, Cyp8b1, Gamt, Plekhg3, Depdc5, Slc22a5, Ets1, Pdcl, Plcl2, Chpf2, Sall1, Tceanc, Hrh2, Kctd11, Abtb2, Usp36, Pds5b, Mtres1, Lcorl, Amy1, Lfng, Tbrg4, Neb, Ark2c,
Enpp1, Chd6, Ggt6, Rasgrp1, Clcf1, Srd5a1, Fbxl3, Rnf149, Hba-a1, Ctss, Slc37a4, Dtx4, Itgb8, Epas1, Rnaseh2c, Mmut, Rbm12, Clybl, Dmgdh, Pitpnm2, Mtr, Cmtr1, Fam117b, Tedc1, Vps33b,
Tmem94, Gm20547, Slc72a1, Arl5a, Ecsit, Khnyn, Kif26b, Tmed5, Kdr, Zfp280b, Mettl14, Mettl8, Zfp384, Sh3bp4, Cip2a, Brip1, Ankrd28, Vegfa, Sacs, Speg, Bptf, Rlf, Dpp4, Rnf113a1, Ncapg2,
Ybey, Strn, Foxo3, Frs2, Cd38, Gramd4, Lin54, Inpp5a, Irs2, Hdac10, Bdp1, Atm, Esam, Trappc13, Mast3, Hexim1, Cd6, Sir2l1, Keap1, Kin, Sema4b, Pcf11, Gpx7, Mbl2, Tox4,
Slc35f6, Siglec1, Myo1g, Synj2, Serpina6, Sppl2a, Slco4a1, Atg9a, Tars2, Acsm5, Pan3, Leng9, Arglu1, Ndc1, Arvcf, Psmb9, Ccne2, Dennd4c, Medag, Nol10, G2e3, Izumo1r, Insr, Hnf4a, Slc2a6,
Gpcpd1, Cdo1, Pkn1, Atf7ip, Cep192, Itpr3, Tex30, Man1a, Frmpd1, Pomk, Atp2a3, Ikzf1, Slc1a2, Il2rb, Nectin2, St3gal1, Wdr77, Hoxc11, Usp49, Rgs12, Rell1, Steap4, Akr1c20, Kansl3, Slc38a6,
Melk, Zscan26, Hacl1, Ldah, Unk, Zmpste24, Slc4a7, Cpt2, Serpinb1a, Rap2a, Arhgap19, Fastkd3, Ptpn18, Hmmr, Aldh1l1, Kbtbd3, Setd2, Dynlt2b, Gabpb1, Ficd, Hsd3b3, Tkfc, Mdn1, Ell2, Tek,
Hs3st3b1, Dennd2d, Baz1a, Abcb11, Sft2d2, Coq8b, Ubp1, Ccn1, Dnajc27, Ifi27l2a, Ypel2, Txlng, Ppm1d, Cyp2c69, Map4k3, Map3k2, Nfatc1, Mnd1, Alkbh4, Cst7, Lmbr1, Adtrp, Tiam1, Aif1l, Ppil6,
Rttn, Cln3, Ppp3cc, Peds1, Eng, Gls2, Taok3, Plxnb1, P2rx7, Zbtb44, Brms1l, Hps4, Mad2l1bp, Flt1, Hipk1, Aak1, Slc4a4, Ipo13, Themis, Zfyve16, Gpaa1, Zfp738, Atxn7l1, Stard3, Stradb,
Cdk8, Dnajc16, Ccnd1, Isoc2a, Sema3e, Sephs2, Krr1, Cpeb3, Cdadc1, Spred1, Irag2, Vangl2, Il7r, Slc20a2, Faim, Apob, Marf1, Polrmt, Trmt11, Klhl24, Hrob, Egfl7, Dock9, Gpd2, Tmem135,
Dnajb14, Letmd1, Dusp5, Ikzf2, Dapk3, Hccs, Myh3, Rngtt, Metap1, Zhx1, Rassf5, Smug1, Dus1l, Paxip1, Dera, Cd80, Alg14, Acadsb, Sesn1, Soat1, Txndc11, Lrrk1, Slain2, Ggcx, Otud4,
Tspan2, Lrp10, Anapc11, Trim21, Itgb1bp1, Smim13, Htatsf1, Kdm6b, Zfp334, Antxr2, Mapk1ip1l, Heatr5a, Map4k2, Nr1d2, Nkrf, Tap1, Aspm, Cog6, Pcmtd2, Lpin1, Ppp1r13l, Ces1b, Efl1, Phrf1, Fermt3,
Polh, Dbp, Rhobtb3, Lyn, Ide, Bank1, Cit, Slc7a6, Smurf2, Rnpepl1, Paqr7, Gem, Tmem182, Ssh1, AI597479, Shcbp1, Slc9a8, S1pr2, Ccng2, P2ry12, Ankrd44, Phactr4, Prdm4, Wee1, Lmo7,
Susd6, Cnnm4, Snx18, Pals2, Pla2g6, Lbp, Cpq, Abcc10, Rnf139, Suds3, Ints12, Lcp2, Ptpn2, Timm44, Pah, Cd274, Setdb1, Eea1, Zfp800, Gna13, Ripor2, Pim1, Pbk, Lrrc8a, Gc,
Rfwd3, Plk4, Garem1, Dcaf1, Dpyd, Tbcel, Parp4, Ptgr1, Abca2, Emsy, Zbtb7a, Tollip, Cdc73, Cmtm7, Otc, Dusp22, Elk1, Zc3hc1, Msto1, Pptc7, Plekha2, Zfp251, Krt6a, Rnf216, Pbx2,
Ankmy2, Tbccd1, Kctd6, Rsf1, As3mt, Mical3, Mtarc1, Hmgxb4, Zbtb6, Cxcr5, Ptprc, Parp11, Gin1, Plekhg5, Pkp1, Oxsm, Id2, Setd6, Pik3ca, Phaf1, Jade2, Pla2g12b, Tasp1, Zdhhc24, Rmnd5a,
Kcnk5, Mnt, Kctd15, Casq1, Plg, Dennd2c, Aifm2, Natd1, Nelfa, Akap10, Smoc1, Myb, Septin8, Bbs10, Phlda1, Creb1, Tmem218, Pglyrp1, Bcl3, Zfx, Heca, G6pc1, Perp, Slc31a1, Scai,
Ccl22, Zbtb7b, Ankrd10, Ubxn2b, Parg, Zfp275, Spsb1, Rnf150, Diaph1, Aadac, Smg1, Pkp4, Mitf, Gmps, Xiap, Agpat5, Zkscan17, Adgrf5, Slc17a2, Pura, Taf9, Pdcd4, Rapgefl1, Pdk1, Pithd1,
Nudt1, Sipa1l3, Cpeb2, Gfra1, Nvl, Armh3, Trim55, Cdc14a, Alg3, Erf, Slc46a1, Pde3a, Ctdp1, Kat6a, Chst13, Tmtc3, Nfat5, Ap1g2, Phtf1, Sec14l4, Rnf19a, Exoc6, C4b, Iqcb1, Celf2,
Olfm3, Mief1, Lrrc3, Ms4a4b, Cd5, Actr6, Casp8ap2, Pom121, Nit2, Ociad2, Thrsp, Clec4f, Krt80, Als2, Pou2f2, Ypel5, Zdhhc8, Acsl1, Aar2, Naa25, Pdzrn3, Tm4sf4, Ppard, Smcr8, Tjp1,
Tgfbr1, Cox11, Lrba, Pla2g15, Cps1, Fech, Cdc7, Dmap1, Sphk2, Prr11, Polr3b, Kdm4c, Sqor, Cbx2, Avl9, Ulk1, Ric1, Tpra1, Adamts6, H2-Q10, Mtf1, Cdca2, Cyp2d26, Tor1b, Myh1,
Ro60, Jak3, Arrb2, Dock2, Qki, Fuca2, P2ry2, E2f3, Prkab2, Jak2, Pex14, Ap4b1, Dennd1b, Zbtb9, Bivm, Nup50, Hipk3, Apaf1, Mcm3ap, Gatd1, Tet1, Slc71a2, Heatr1, Taf2, Tmc6,
Hus1, Slc60a2a, Fam120b, Cib2, Fmnl2, Inhba, Ip6k3, Wasl, Abhd13, Fmo1, Foxj2, Nr5a2, Slco3a1, Brwd3, Chst14, Cd52, Adcy7, Gabpb2, Serpine1, Dll1, Il4ra, Thoc2, Secisbp2, Egr2, Sntb1,
Arhgap15, Zfp52, Ahctf1, Uvssa, Gatad2b, Samd4, Slc10a2, Tst, Arhgef10, Htt, Armcx4, Yrdc, Tent4b, Mtmr1, Abcc3, Prdm1, Lrrc14, Cbs, Faah, Siah2, Tnfsf8, Pxylp1, Cercam, Bik, Cdk19,
Ccne1, Slc35b3, Pnma8b, Slc25a16, Nceh1, Mettl25b, Rftn2, Spryd4, Def6, Synrg, Pibf1, Egfr, Kansl1, Haus1, Smarcad1, Arhgap23, Trim41, Pak2, Rnf111, Slc39a14, Pigc, Pcnx3, Btbd9, Ash1l, Zfyve9,
Bhlhe40, Rab3gap1, Ccnf, Samd4b, Gpr68, Tiprl, Eml5, Treml2, Ankib1, Map2k7, Gpr132, Mtpap, Phlpp1, Dcp1a, Arhgef10l, Stk10, Zfp322a, Slc25a25, Rab3ip, Atp11b, Rtel1, Narf, Hivep1, Arhgef1, Oxsr1,
Keg1, Tbc1d2b, Fam193b, Tmem39a, Ccdc88b, Pccb, Mphosph10, Wdr4, Chtf18, Fcho2, Sulf1, Spopl, Socs2, Dot1l, Atp10a, Ppp1r12c, Wwc2, Esrp2, Sirt1, Porcn, Cd37, Edrf1, Prr5, Bbc3, Aass,
Fzd3, Jrkl, Itpr2, Slc16a6, Kat2b, Ercc2, Clcn2, Cyp2c70, Agpat3, Rfx7, Rreb1, Rsbn1l, Iffo2, Tmem64, Kyat3, Il21, Stat4, Rbl1, Ercc4, Ssh2, Zfp623, Znrf2, F2, Zbtb43, Actn3,
Snn, Slc30a7, Rab21, Sike1, Setbp1, Kynu, Tnnt2, Mylk4, Gpr141, Dlg3, Gata2, Bet1, Kif3b, Chmp1b2, Msantd3, Ammecr1, Bpnt2, Sertad1, Dido1, Akr1c6, Fgl1, Taf13, Irf4, Ufl1, Cyp7b1,
Cep68, Khk, Lemd3, Erap1, Gatm, Hif1an, Apmap, Ccnyl1, Abcb9, Clock, Afm, Smtnl2, Tm6sf1, Clp1, Neurl1b, Sdad1, Mosmo, Ces2e, Msl2, Rnpep, Sufu, Gstz1, Tead4, Bfar, Ndufaf7,
Serinc5, Clspn, Acap2, Hsf1, Tbx21, Fancc, Cacnb1, Dmxl1, Rnd1, Dio2, Pdk4, Sirt7, Slc25a32, Fbxl5, Cyp2c29, Wwc1, Chic2, Tfeb, Fmo4, Urgcp, Capn7, Itpk1, Dhx32, Gpam, Zbtb11,
Pik3cg, Ephb2, Irf2bp2, Plekhm1, Dcp2, Ly75, Pyroxd1, Sypl1, Ccnl1, Eif2ak4, Dnajb4, Sepsecs, 0610030E20Rik, Dop1b, Msantd2, Slc10a1, Fnbp4, Trappc11, Zc3h12c, Dennd3, Adh1, Dpm1, Dsel, Upp1, Ikbkb,
Spin4, Zfyve26, Dysf, Fnip2, Asb3, Parn, Cemip2, Zkscan1, Zdhhc18, Acot11, Tarbp1, Acacb, Zfp516, Dusp10, Anks4b, Rhbdf1, Cstf2t, Adcy3, Aldob, Cep41, Nup160, Itih4, Pspc1, Zfp362, Mex3b,
Rad50, Cep85, Esf1, Smarcd3, Gtf3c4, Alg9, Macrod2, Pdzd8, Oplah, Sap130, Srpx2, Rock2, Adgre5, Tusc1, Jcad, Spty2d1, Tomm34, Sspn, Rab8a, C1qa, Itsn2, Senp7, Rbm34, Trappc2l, Fbxo3,
Clint1, Carmil2, Fam219b, Apoa1, Rpap1, Atad5, Plcb4, Trp53rka, Fpgs, Man1a2, Gse1, Map7, Tspan8, Ints2, Kmt2d, Wnt9b, Plxnd1, Cog8, Ift172, Tnfrsf26, Sec11a, Atxn7, Pigq, Znfx1, Ranbp6,
Tpk1, Ido2, Ncapd3, Slfn1, Peak1, Poglut2, Wdr44, Klhl20, Cdk12, Hoxa11, Pag1, Ints6l, Tmem170b, B4galt5, Ate1, Prr14, Exosc4, Map9, Dtna, Mfap5, Trim24, Tsr3, Stx16, Slc22a1, Akr1c12,
Zbtb34, Herc3, Cldn3, Asph, Oit3, Dbt, Ccn2, Heyl, Tsc22d2, Endog, Pcsk9, Utp25, Usp38, Tmem167, Cep97, Elavl1, Map3k11, Ero1a, Kcnq4, Socs4, Tat, Nkap, Malt1, Atosa, Prelp,
Itpripl2, Pias4, Stxbp3, Fbxo7, Fancf, Atp7b, Dym, Epc1, Trabd2b, Slc39a10, Lpar4, Arpp21, Apex2, Cabin1, Scamp2, Plekhh2, Traf3, Adck5, Ptch1, Fbxl18, Nol8, Tm6sf2, Kremen1, Erbb3, Slc16a1,
Frat2, Shroom2, Ufsp2, Pde3b, Il6ra, Dhx8, Mysm1, Sgk1, Cyb561, Creb5, Bbs9, Ncor2, Ldhd, Helz2, Ubxn8, Wdr76, Erlin1, Ttc39b, Gbp9, Snx20, E2f7, Tmem145, Dennd6a, Ccpg1, Atrn,
Bcl11a, Hcls1, Dennd2b, Pstpip2, Itga3, Foxo4, Ggct, Cwf19l1, Hemk2, Chic1, Zbtb4, Cyp1a2, Zbtb37, Nr4a3, Eed, Xrcc1, Cstf2, Atp6v0a2, Gpatch2, Stat1, Ppp2r3a, Cav2, Vma22, Rxylt1, Bsdc1,
Usp42, Casd1, Ephx4, Mfap3, Trim56, Camta2, Dpy19l1, Mob1b, Tmem50b, Rev1, Itk, Ruvbl2, Klhl6, Ermp1, Cxadr, Abat, Stard13, Miga1, Rbak, Rrad, Nkiras2, Dcbld1, Mfsd8, Cisd2, Ccdc88c,
Rps6kc1, Usp40, Fam241a, Fyb2, Arid4a, Septin1, Sde2, Prlr, Ak4, Usp37, Agxt2, Rictor, Afg3l1, Macir, Tmem161b, Slc35d1, Btla, Gpm6b, Gphr, Cdr2, Myo1e, Katnal1, Tapt1, Cep131, Smpdl3a,
Bmi1, Ubtd1, Marchf9, Igfbp7, Zfp628, Dennd11, Ryr3, Add3, Cd3d, Pcgf5, Mpdz, Ivd, Nrip1, Pold1, Gas2l3, Ccny, Rock1, Scyl3, Rfx3, Vav2, Uri1, Lonrf1, Gckr, H2ax, Pnisr,
Crybg1, Gucd1, Psmb8, Bbx, Mier2, Pfkfb1, Zscan29, Nus1, Kdm3a, Il5ra, Stard10, Zfp395, B4galt7, Prr14l, Sprtn, Fzd7, Mospd2, Ncoa5, Ldlrap1, Nhsl2, Setx, Bmp2k, Eif2b1, Noc4l, Heatr6,
Togaram1, Gphn, Erlin2, Tmem278, Ddi2, N4bp2l1, Rhobtb1, Trio, Pde12, Igf1, Ppp4r3a, Neil1, Sorbs2, Prox1, Ndrg2, Fam76b, Nfya, Stat5a, Zbtb47, Fetub, Nhlrc2, Bub3, Lpl, Cwc22, Gramd2b,
1110002E22Rik, Xpc, Adamts2, Hspb2, Dyrk1a, Gcgr, Map3k1, C1qtnf1, Ephb6, Rras2, Samtor, Gli3, Afg1l, Ccdc6, Chst11, Zfp53, Tgm2, Ppfibp2, Dna2, Atp11c, Vps18, Ces1c, Bcl2l15, Rtkn, Fars2,
Fndc3a, Pigr, Plin5, Deptor, Mdfic, Ddx10, Ctsc, Ptprg, Rps6kb2, Nom1, Pzp2, Spns1, Spg11, Ubn1, Ncoa6, Rab33b, Xylt1, Smad3, Pard6b, Ada, Ipcef1, Cnep1r1, Dolk, Megf6, H2-Ab1,
Mylk, Fiz1, Mideas, Adamtsl4, Cpn1, Sertad2, Klhl11, H1f1, Arel1, Ubn2, Prg4, Slc15a4, Obscn, Alpk3, Vps54, Rin3, Tti1, Irs1, Siae, Hspa13, Acap1, Cenpf, Serac1, Ildr2, Chd2,
Lsm1, Osbpl7, Xrn1, Zfp148, Brinp3, Zswim3, Il2ra, Adnp, Slc15a3, Atl2, Clpx, Arl14ep, Ehmt1, Tubgcp5, Trmt6, Cdc42se2, Akap17b, Acer2, Gpatch2l, Slc16a2, Foxj3, Smarcd2, Bltp3b, Pigm, Arid4b,
Scly, Ddias, Lrch4, Acbd3, Ldlrad4, Fbxo42, Golph3l, Sesn3, Pde5a, Repin1, Itgal, Spire1, Pfkfb2, Gss, 4930579G24Rik, Mios, Aldh3a2, Senp5, Kmo, F13b, Selplg, Ubxn7, Pon2, Selenop, Ccdc166
